# Tuberous sclerosis type 1

Organism: Homo sapiens
Source: Enrichr library Rare Diseases GeneRIF ARCHS4 Predictions
Set type: genes associated with a disease
Resource: https://www.ncbi.nlm.nih.gov/gene/about-generif

Genes (200):
ZNF592, SRRM2, PNPLA6, DNAJB2, STRN4, ARHGEF2, LASP1, SDF4, RUSF1, PPP6R1, MOGS, PKD1P1, HUWE1, ERF, DGKZ, NUMA1, NEURL4, HNRNPUL1, PICALM, DVL3, SCAF1, NACC2, CABIN1, UBTF, EHBP1L1,
MEF2D, RAB5B, CDC42BPB, GRINA, DDX17, SREBF2, DNM2, PRRC2B, BCL9L, PRKACA, ISY1-RAB43, WDR81, PTPN23, LENG8, SH3BP5L, CENPB, AP3D1, CAPNS1, SEC16A, GTF3C1, PHRF1, NFE2L1, ABL1, WNK1, GPR107,
TAOK2, PLCG1, KLF13, IQSEC1, MLLT6, EIF4G1, PACSIN2, ANAPC2, SUPT6H, CCAR2, INTS1, GNAI2, TMEM127, NCOR2, APP, PPP1R9B, GCN1, AKT1, CHMP4B, NUCB1, EEF2, CPSF7, ATN1, MINK1, GLYR1,
CHPF2, MPRIP, XAB2, RALGDS, ARHGEF11, RXRA, CMTR1, GRK2, KDM5C, GBF1, GNB2, CNOT3, BAG6, TRRAP, ATXN2L, SEC61A1, REXO1, ATXN7L3, CARM1, ZNF865, TFE3, CLPTM1, RAPGEF1, TRAPPC10, BLTP2,
FAM168B, ANKRD52, CTDSP1, PRRC2A, INPPL1, PRKCSH, KDM2A, USP19, APH1A, RAD23B, PPP3R1, SBNO2, SH3GLB2, TRAF7, LRP10, UBR4, RPS6KA4, FLII, TMEM259, MAPKAPK2, NOP9, SPTAN1, PIEZO1, HNRNPUL2, SIN3B,
ADD1, WDTC1, ZSWIM8, MARK2, PBX2, ZC3H7B, SRCAP, PIP5K1C, DLST, U2AF2, SKI, SF1, GNB1, RAB35, NACC1, FAM120A, ZDHHC5, TRIP12, CHD3, PLEKHM2, SMG5, ULK1, CIC, NDST1, SNRNP70,
NELFB, SBF1, ARHGAP35, FAM168A, RP11-958N24.1, DNAJC5, ACAP3, USF2, PACS1, POLR2A, TLE5, PPP1R12C, SUN2, PI4KA, PLXNB2, GANAB, MAPK8IP3, FBRS, FBXL19, NOMO1, UPF1, TATDN2, MYO9B, AP2B1, HDLBP,
SEPTIN9, MYH9, DCAF15, GAK, TMEM63B, ARF3, PRPF8, HNRNPL, PRR12, PCNX3, MXD4, HTT, HIRA, ZER1, CSNK1G2, ACTN4, SZRD1, BTBD2, OGFR, IGF2R, KHNYN, ACIN1, TLN1, CTDSP2, TBC1D9B
